Fusion protein Bcr-Abl T315I mutant (Bcr-Abl T315I)
Therapeutic Target Database, patented-recorded target

Gene: BCR-ABL1
Synonyms: T315I BCR-ABL; BCR-ABL T315I mutant
Class: Kinase
Function: Difficult to inhibit with ATP mimetics. The mutation eliminates a critical hydrogen bonding interaction required for high-affinity binding of imatinib, nilotinib, and dasatinib and alters the topology of the ATP-binding pocket.

Drugs by highest clinical status
Patented: Pyrrolo[2,3-b]pyridine derivative 4 (inhibitor); PMID25656651-Compound-31c (inhibitor); Alkynyl-heteroaromatic ring compound 1 (inhibitor); PMID25656651-Compound-31b (inhibitor); PMID25656651-Compound-31a (inhibitor); PMID25656651-Compound-37b (inhibitor); PMID25656651-Compound-36a (inhibitor); PMID25656651-Compound-37c (inhibitor); PMID25656651-Compound-36d (inhibitor); PMID25656651-Compound-36b (inhibitor); PMID25656651-Compound-36c (inhibitor); PMID25656651-Compound-19b (inhibitor); PMID25656651-Compound-37a (inhibitor); PMID25656651-Compound-19a (inhibitor); Indazole derivative 5 (inhibitor)
Investigative: ON-044580 (inhibitor); AP-24163 (inhibitor)
